Organism: Homo sapiens
Source: Harmonizome dataset Pathway Commons Protein-Protein Interactions
Set type: interacting protein
Association: protein-protein associations from low-throughput or high-throughput protein-protein interaction data
Measurement: association by data aggregation

Genes (107):
- ACHE (acetylcholinesterase (Yt blood group))
- ARHGAP35 (Rho GTPase activating protein 35)
- ARID1A (AT-rich interaction domain 1A)
- ARNT2 (aryl hydrocarbon receptor nuclear translocator 2)
- ATF2 (activating transcription factor 2)
- ATF3 (activating transcription factor 3)
- ATF4 (activating transcription factor 4)
- BACH1 (BTB domain and CNC homolog 1)
- BACH2 (BACH transcriptional regulator 2)
- BATF3 (basic leucine zipper ATF-like transcription factor 3)
- BCL11A (BCL11 transcription factor A)
- BCL6 (BCL6 transcription repressor)
- CACNA1A (calcium voltage-gated channel subunit alpha1 A)
- CEBPA (CCAAT enhancer binding protein alpha)
- CEBPB (CCAAT enhancer binding protein beta)
- CEBPG (CCAAT enhancer binding protein gamma)
- CREB1 (cAMP responsive element binding protein 1)
- CREB5 (cAMP responsive element binding protein 5)
- CSMD1 (CUB and Sushi multiple domains 1)
- DDIT3 (DNA damage inducible transcript 3)
- DDX6 (DEAD-box helicase 6)
- DNAH9 (dynein axonemal heavy chain 9)
- DROSHA (drosha ribonuclease III)
- E2F3 (E2F transcription factor 3)
- EBF1 (EBF transcription factor 1)
- EEF1A1 (eukaryotic translation elongation factor 1 alpha 1)
- EEF1D (eukaryotic translation elongation factor 1 delta)
- EEF1G (eukaryotic translation elongation factor 1 gamma)
- EHMT1 (euchromatic histone lysine methyltransferase 1)
- EIF2AK3 (eukaryotic translation initiation factor 2 alpha kinase 3)
- EIF4ENIF1 (eukaryotic translation initiation factor 4E nuclear import factor 1)
- ELF1 (E74 like ETS transcription factor 1)
- EPHB6 (EPH receptor B6)
- ERCC5 (ERCC excision repair 5, endonuclease)
- FOS (Fos proto-oncogene, AP-1 transcription factor subunit)
- FOSB (FosB proto-oncogene, AP-1 transcription factor subunit)
- FOSL1 (FOS like 1, AP-1 transcription factor subunit)
- FOSL2 (FOS like 2, AP-1 transcription factor subunit)
- HDAC4 (histone deacetylase 4)
- HDAC5 (histone deacetylase 5)
- HDAC9 (histone deacetylase 9)
- HELZ2 (helicase with zinc finger 2)
- HNF1A (HNF1 homeobox A)
- HNF4A (hepatocyte nuclear factor 4 alpha)
- HSF4 (heat shock transcription factor 4)
- IDI2 (isopentenyl-diphosphate delta isomerase 2)
- IRF2BP1 (interferon regulatory factor 2 binding protein 1)
- JDP2 (Jun dimerization protein 2)
- JUN (Jun proto-oncogene, AP-1 transcription factor subunit)
- JUNB (JunB proto-oncogene, AP-1 transcription factor subunit)
- JUND (JunD proto-oncogene, AP-1 transcription factor subunit)
- KDM2A (lysine demethylase 2A)
- KIF13B (kinesin family member 13B)
- KMT2B (lysine methyltransferase 2B)
- LPAR2 (lysophosphatidic acid receptor 2)
- LPAR4 (lysophosphatidic acid receptor 4)
- LSM1 (LSM1 homolog, mRNA degradation associated)
- MAFG (MAF bZIP transcription factor G)
- MAFK (MAF bZIP transcription factor K)
- MAPK1 (mitogen-activated protein kinase 1)
- MAPK3 (mitogen-activated protein kinase 3)
- MAPK8 (mitogen-activated protein kinase 8)
- MAPK8IP3 (mitogen-activated protein kinase 8 interacting protein 3)
- MAPK9 (mitogen-activated protein kinase 9)
- MBD3 (methyl-CpG binding domain protein 3)
- MED23 (mediator complex subunit 23)
- MITD1 (microtubule interacting and trafficking domain containing 1)
- MTMR6 (myotubularin related protein 6)
- NCOR2 (nuclear receptor corepressor 2)
- NKRF (NFKB repressing factor)
- OCIAD1 (OCIA domain containing 1)
- OLA1 (Obg like ATPase 1)
- OSBPL1A (oxysterol binding protein like 1A)
- PANX3 (pannexin 3)
- PARP12 (poly(ADP-ribose) polymerase family member 12)
- PCDH9 (protocadherin 9)
- PLPP3 (phospholipid phosphatase 3)
- POU2F3 (POU class 2 homeobox 3)
- PPARGC1A (PPARG coactivator 1 alpha)
- PTP4A1 (protein tyrosine phosphatase 4A1)
- PTP4A2 (protein tyrosine phosphatase 4A2)
- RASA1 (RAS p21 protein activator 1)
- RPLP0 (ribosomal protein lateral stalk subunit P0)
- SAE1 (SUMO1 activating enzyme subunit 1)
- SENP7 (SUMO specific peptidase 7)
- SIN3A (SIN3 transcription regulator family member A)
- SMO (smoothened, frizzled class receptor)
- SPEN (spen family transcriptional repressor)
- SPTLC2 (serine palmitoyltransferase long chain base subunit 2)
- SUMO2 (small ubiquitin like modifier 2)
- TAF12 (TATA-box binding protein associated factor 12)
- TAF4 (TATA-box binding protein associated factor 4)
- TAOK3 (TAO kinase 3)
- TBL1XR1 (TBL1X/Y related 1)
- TNFRSF8 (TNF receptor superfamily member 8)
- TRAF3IP3 (TRAF3 interacting protein 3)
- TRIB3 (tribbles pseudokinase 3)
- UBC (ubiquitin C)
- URI1 (URI1 prefoldin like chaperone)
- UTP6 (UTP6 small subunit processome component)
- VARS1 (valyl-tRNA synthetase 1)
- WDR35 (WD repeat domain 35)
- WNK4 (WNK lysine deficient protein kinase 4)
- WNT16 (Wnt family member 16)
- YY1 (YY1 transcription factor)
- ZMYND8 (zinc finger MYND-type containing 8)
- ZNF443 (zinc finger protein 443)

Set: ATF7
activating transcription factor 7.  (NCBI Entrez Gene Database, 11016)
Link: http://www.ncbi.nlm.nih.gov/gene/11016
